Organism: Caenorhabditis elegans
Source: Gene Ontology annotations
Aspect: cellular component
Evidence codes: IBA biological aspect of ancestor; IDA direct assay; IEA electronic annotation; RCA reviewed computational analysis

Genes annotated directly (6):
- B0393.5 (Nidogen): is active in, IBA | located in, RCA
- unc-52 (Basement membrane proteoglycan;Basement membrane-specific heparan sulfate proteoglycan core protein;Ig-like domain-containing protein): located in, IDA PMID:8393416
- spon-1 (Spondin-1): is active in, IBA | located in, IEA
- lon-2 (LONg): is active in, IBA | located in, IEA
- nid-1 (Nidogen): is active in, IBA | located in, IEA
- pxn-1 (Peroxidasin homolog pxn-1): located in, IDA PMID:25475546

Genes annotated directly: is active in, IBA (38):
- mup-4
- agr-1 (Agrin)
- hog-1 (HintN domain-containing protein)
- F26E4.7 (FAS1 domain-containing protein)
- let-2 (Collagen alpha-2(IV) chain)
- wrt-9 (WaRThog (hedgehog-like family))
- emb-9 (Collagen alpha-1(IV) chain)
- wrt-7 (Warthog protein 1)
- grd-11 (GRounDhog (hedgehog-like family))
- col-135 (COLlagen)
- col-99 (Cuticle collagen 99;Putative cuticle collagen 99)
- col-115 (Col_cuticle_N domain-containing protein)
- wrt-4 (Warthog protein 4 N-product)
- T15B7.1 (Fibrinogen C-terminal domain-containing protein)
- wrt-6 (Warthog protein 6 N-product)
- mec-9 (Kunitz/Bovine pancreatic trypsin inhibitor domain protein)
- C48E7.6 (Chondroitin sulfate proteoglycan 4)
- fbl-1 (Fibulin-1)
- ost-1 (Kazal-like domain-containing protein;SPARC)
- cri-2 (Putative metalloproteinase inhibitor tag-225)
- grd-1 (Ground-like domain-containing protein)
- adt-1 (A disintegrin and metalloproteinase with thrombospondin motifs adt-1;Peptidase M12B domain-containing protein)
- adt-3 (Peptidase M12B domain-containing protein)
- wrt-1 (Warthog protein 1 N-product)
- fdr-1 (Fibrinogen C-terminal domain-containing protein)
- qua-1 (Protein qua-1)
- grd-2 (Ground-like domain-containing protein)
- wrt-8 (Warthog protein 8 N-product)
- ensh-1 (Fibrinogen C-terminal domain-containing protein)
- crld-1 (Protein disulfide isomerase crld-1)
- gon-1 (A disintegrin and metalloproteinase with thrombospondin motifs gon-1;Peptidase M12B domain-containing protein)
- Y43C5A.2 (Fibrinogen C-terminal domain-containing protein)
- let-268 (Procollagen-lysine,2-oxoglutarate 5-dioxygenase)
- timp-1 (NTR domain-containing protein)
- mua-3 (Transmembrane cell adhesion receptor mua-3)
- wrt-2 (WaRThog (hedgehog-like family))
- cle-1 (Collagen alpha-1(XVIII) chain;Endostatin domain-containing protein;Fibronectin type-III domain-containing protein)
- adt-2 (A disintegrin and metalloproteinase with thrombospondin motifs adt-2;Peptidase M12B domain-containing protein)

Genes annotated directly: located in, RCA (5):
- C16E9.1 (VWFA domain-containing protein)
- C18H7.1 (VWFA domain-containing protein)
- dig-1 (Mesocentin)
- F26E4.3 (putative peptidase C1-like protein F26E4.3)
- skpo-2 (peroxidase)

Genes annotated directly: located in, IEA (10):
- F23B12.4 (Reelin domain-containing protein;ShKT domain-containing protein)
- gpn-1 (GlyPicaN)
- unc-6 (Netrin unc-6)
- Y50D7A.13 (30S ribosomal protein S15;Peptidase metallopeptidase domain-containing protein)
- zmp-1
- zmp-2
- zmp-3
- zmp-4 (Hemopexin;Peptidase metallopeptidase domain-containing protein)
- zmp-5 (Peptidase metallopeptidase domain-containing protein)
- zmp-6 (Peptidase metallopeptidase domain-containing protein)

Further genes annotated to more specific terms (33):
bli-1, cdh-3, col-19, cpz-1, cut-1, cut-2, cut-6, dpy-13, dpy-5, dpy-7, elks-1, epi-1, hse-5, itx-1, lam-1, lam-2, lam-3, lec-1, lect-2, lon-3, lon-8, mig-17, mig-18, mig-6, pat-3,
pxf-1, pxn-2, rol-6, sqt-3, suro-1, T19D12.6, tln-1, VC5.2

GO term: extracellular matrix
A structure lying external to one or more cells, which provides structural support, biochemical or biomechanical cues for cells or tissues.
Identifier: GO:0031012
Synonyms: proteinaceous extracellular matrix
Parent terms: is a external encapsulating structure
Child terms with annotated genes: basement membrane (30); interstitial matrix (1); network-forming collagen trimer (4); specialized extracellular matrix (17)
